adult abdominal segment 4
Drosophila melanogaster, FlyBase phenotype annotations (phenotypic class, or the anatomical structure affected)

Any abdominal segment 4 of the adult.

Identifier: FBbt:00003028
Parent terms: is a abdominal segment 4; is a adult anterior abdominal segment
Child terms with annotated genes: abdominal tergite 4 (13); abdominal sternite 4 (5)

Genes whose perturbation gives this phenotype (22):
- abd-A (abdominal A): abd-A<iab3-277> PMID:3935319; abd-A<iab3-277> PMID:2575516; abd-A<iab4-302> PMID:2575516; 3 more
- Abd-B (Abdominal B): Abd-B<Fab7-2.prom-scs> (male) PMID:12397100; Abd-B<Fab-3,5> PMID:16818450; Abd-B<M8> PMID:1911392
- Asx (Additional sex combs): Asx<8> (male) PMID:1349871; Asx<9> (male) PMID:1349871; Asx<3> PMID:11274417; 1 more
- CtsL1 (Cathepsin L1): CtsL1<unspecified> PMID:9662479
- Dsp1 (Dorsal switch protein 1): Dsp1<1> PMID:11139505
- E(z) (Enhancer of zeste): E(z)<Trm> (ectopic) PMID:11729158
- exd (extradenticle): exd<1> (somatic clone) PMID:8582279
- ftz (fushi tarazu): ftz<Ual1> PMID:2876778; ftz<Ual3> PMID:2876778; ftz<αTub84B.PA> PMID:14654217; 2 more
- gpp (grappa): gpp<94A> (ectopic, male) PMID:15371351; gpp<72A> (ectopic, male) PMID:15371351; gpp<1A> (ectopic, male) PMID:15371351; 1 more
- hry (hairy): hry<1> PMID:17246301
- Hsc70-4 (Heat shock protein 70 cognate 4): Hsc70-4<54.1> PMID:11274417
- hth (homothorax): hth<k1> (male) PMID:16510782
- lncRNA:iab4 (long non-coding RNA:iab4): lncRNA:iab4<302> PMID:2575516; lncRNA:iab4<MX4> PMID:2575516
- mxc (multi sex combs): mxc<SO> PMID:7854313; mxc<G46> PMID:7854313; mxc<M1> PMID:7854313; 2 more
- Pc (Polycomb): Pc<3> (male) PMID:18076572; Pc<3> PMID:6813190
- Pcl (Polycomblike): Pcl<2> PMID:6813190; Pcl<1> (somatic clone) PMID:6813190; Pcl<1> PMID:11274417; 2 more
- ph-d (polyhomeotic distal): ph-d<2> (heat sensitive) PMID:3920476; ph-d<1> PMID:3920476; ph-d<4> PMID:3920476
- ph-p (polyhomeotic proximal): ph-p<40>
- pho (pleiohomeotic): pho<cv> (maternal effect) PMID:8313991
- Scm (Sex comb on midleg): Scm<D1> PMID:11274417
- Ser (Serrate): Ser<RX82> PMID:16125166
- trx (trithorax): trx<3> (ectopic) PMID:15454535; trx<E2> PMID:31547845; trx<1> PMID:31547845

Further genes annotated to more specific terms (6):
Sxl, arm, egh, Prosbeta6, CTCF, sub
